GO term: acyltransferase activity, acyl groups converted into alkyl on transfer
Species: Sus scrofa
Database: Gene Ontology annotations
Description: Catalysis of the transfer of an acyl group from one compound (donor) to another (acceptor), with the acyl group being converted into alkyl on transfer.
Identifier: GO:0046912
Synonyms: acyltransferase, acyl groups converted into alkyl on transfer; transferase activity, transferring acyl groups, acyl groups converted into alkyl on transfer
Parent terms: is a acyltransferase activity
Child terms with annotated genes: ATP citrate synthase activity (1); hydroxymethylglutaryl-CoA synthase activity (3); malate synthase activity (1); citrate synthase activity (1)
Aspect: molecular function
Evidence codes: IEA electronic annotation

Genes annotated directly (2):
- ACLY (ATP citrate lyase): enables, IEA
- CS (citrate synthase): enables, IEA

Further genes annotated to more specific terms (4):
CLYBL, HMGCS1, HMGCS2, LOC110260333
